positive regulation of catalytic activity (GO:0043085)
Rattus norvegicus, miEAA, GO Annotations indirect mature

microRNAs (8):
rno-miR-1-3p, rno-miR-15b-5p, rno-miR-30a-5p, rno-miR-18a-5p, rno-miR-34a-5p, rno-miR-17-5p, rno-miR-16-5p, rno-let-7a-5p
